Compound: MITRAGYNINE
Species: Homo sapiens
Database: Probes & Drugs

Targets (14):
- OPRK1 (opioid receptor kappa 1): biochemical pActivity 5.59; cellular pActivity 6.7
- ADRA2C (adrenoceptor alpha 2C): cellular pActivity 5.63
- ADRA2B (adrenoceptor alpha 2B): cellular pActivity 5.03
- ADRA1A (adrenoceptor alpha 1A): cellular pActivity 5.87
- OPRD1 (opioid receptor delta 1): biochemical pActivity 7.22; cellular pActivity 6.0
- ADRA2A (adrenoceptor alpha 2A): cellular pActivity 5.33
- OPRM1 (opioid receptor mu 1): agonist; biochemical pActivity 9.3; cellular pActivity 6.62
- ADRA1D (adrenoceptor alpha 1D): cellular pActivity 5.26
- CYP2D6 (cytochrome P450 family 2 subfamily D member 6 (gene/pseudogene)): biochemical pActivity 5.96
- HTR7 (5-hydroxytryptamine receptor 7): cellular pActivity 5.0
- HTR1A (5-hydroxytryptamine receptor 1A): cellular pActivity 5.23
- ADRA1B (adrenoceptor alpha 1B): cellular pActivity 5.32
- HTR2A (5-hydroxytryptamine receptor 2A): cellular pActivity 5.3
- HTR2B (5-hydroxytryptamine receptor 2B): cellular pActivity 5.9
